protein dephosphorylation
Danio rerio, Gene Ontology annotations

The process of removing one or more phosphoric residues from a protein.

Identifier: GO:0006470
Synonyms: protein amino acid dephosphorylation
Parent terms: is a dephosphorylation; is a protein modification process
Aspect: biological process
Evidence codes: IDA direct assay; ISS sequence or structural similarity

Genes annotated directly (2):
- ppm1f (protein phosphatase, Mg2+/Mn2+ dependent, 1F): acts upstream of or within, IDA PMID:19527677
- dusp29 (dual specificity phosphatase 29): involved in, ISS
